thioredoxin-disulfide reductase (NADPH) activity
Pseudomonas aeruginosa PAO1, Gene Ontology annotations

Catalysis of the reaction: thioredoxin-dithiol + NADP+ = thioredoxin-disulfide + H+ + NADPH.

Identifier: GO:0004791
Synonyms: NADPH:oxidized thioredoxin oxidoreductase activity; thioredoxin reductase (NADPH) activity; thioredoxin-disulfide reductase (NADP) activity
Parent terms: is a antioxidant activity; is a protein-disulfide reductase [NAD(P)H] activity
Aspect: molecular function
Evidence codes: IBA biological aspect of ancestor; IEA electronic annotation

Genes annotated directly (5):
- ahpF (alkyl hydroperoxide reductase): enables, IBA
- trxB1 (thioredoxin reductase): enables, IEA; IBA
- trxB2 (thioredoxin reductase): enables, IEA; IBA
- PA4170 (hypothetical protein): enables, IBA
- gor (glutathione reductase): enables, IBA
